GO term: melanin biosynthetic process
Species: Caenorhabditis elegans
Database: Gene Ontology annotations
Description: The chemical reactions and pathways resulting in the formation of melanins, pigments largely of animal origin. High molecular weight polymers of indole quinone, they are irregular polymeric structures and are divided into three groups: allomelanins in the plant kingdom and eumelanins and phaeomelanins in the animal kingdom.
Identifier: GO:0042438
Synonyms: melanin anabolism; melanin biosynthesis; melanin formation; melanin synthesis
Parent terms: is a melanin metabolic process; is a secondary metabolite biosynthetic process; is a pigment biosynthetic process; is a phenol-containing compound biosynthetic process
Aspect: biological process
Evidence codes: IMP mutant phenotype

Genes annotated directly (2):
- cat-4 (GTP cyclohydrolase 1): involved in, IMP PMID:18460651
- pah-1 (Phenylalanine-4-hydroxylase): involved in, IMP PMID:18460651
